acylpyruvate hydrolase activity
Gallus gallus, Gene Ontology annotations

Catalysis of the reaction: a 3-acylpyruvate + H2O = a carboxylate + pyruvate.

Identifier: GO:0047621
Parent terms: is a hydrolase activity, acting on carbon-carbon bonds, in ketonic substances
Aspect: molecular function
Evidence codes: IEA electronic annotation

Genes annotated directly (1):
- FAHD1 (fumarylacetoacetate hydrolase domain containing 1): enables, IEA
